# positive regulation of phagocytosis (GO:0050766)

Organism: Rattus norvegicus
Source: miEAA, GO Annotations indirect mature

microRNAs (3):
rno-miR-1-3p, rno-miR-17-5p, rno-miR-203a-3p
